Organism: Danio rerio
Source: Alliance of Genome Resources disease annotations
Evidence codes: IEA electronic annotation

Associated genes (12):
- aqp3a (aquaporin 3a): implicated via orthology, IEA based on Aqp3 (Mmu)
- aqp3b (aquaporin 3b): implicated via orthology, IEA based on Aqp3 (Mmu)
- avpr2aa (arginine vasopressin receptor 2a, duplicate a): implicated via orthology, IEA based on AVPR2 (Hsa), Avpr2 (Mmu)
- avpr2ab (arginine vasopressin receptor 2a, duplicate b): implicated via orthology, IEA based on AVPR2 (Hsa), Avpr2 (Mmu)
- clcnk (chloride voltage-gated channel K): implicated via orthology, IEA based on Clcnka (Mmu)
- grna (granulin a): implicated via orthology, IEA based on Grn (Mmu)
- grnb (granulin b): implicated via orthology, IEA based on Grn (Mmu)
- sirt1 (sirtuin 1): implicated via orthology, IEA based on Sirt1 (Mmu)
- slc4a4a (solute carrier family 4 member 4a): implicated via orthology, IEA based on Slc4a4 (Rno)
- slc4a4b (solute carrier family 4 member 4b): implicated via orthology, IEA based on Slc4a4 (Rno)
- stim1a (stromal interaction molecule 1a): implicated via orthology, IEA based on Stim1 (Rno)
- uox (urate oxidase): implicated via orthology, IEA based on Uox (Mmu)

Disease: nephrogenic diabetes insipidus
A diabetes insipidus that is characterized by a complete or partial resistance of the kidneys to vasopressin (ADH).
Identifier: DOID:12387
Synonyms: acquired nephrogenic diabetes insipidus; ADH-Resistant Diabetes Insipidus; Congenital Nephrogenic Diabetes Insipidus; Diabetes Insipidus Renalis; NDI; vasopressin-resistant diabetes insipidus
Parent terms: is a kidney disease; is a diabetes insipidus
Child terms with annotated genes: X-linked nephrogenic diabetes insipidus (2)
